# Rnf2 (ring finger protein 2) (part 2 of 4)

Organism: Mus musculus
Source: TFLink, small- and large-scale evidence

Targets, continued:
Hint3 Or52b1 Tex2 Fez2 Ankar Th Strada Mrpl16 Marveld1 Arl6ip1 Exosc2 Trav16 Egfem1 Selp Tmem68 Kansl2 Shld1 Nanp Ssu2 Aars1 Ndrg3 Nkx6-3 Stpg3 Smc5 Zfp759
Purg Trav14n-3 Ippk Ift122 Zfp618 Ezhip Zbtb44 Fam110b Nek5 Nudt1 Uprt Sec24c Mrpl35 Smg9 8030441M13Rik Kcnk7 Elf2 Msl3 Tmem230 Adap2 Nifk Trem2 Gm8281 Ifi30 Kpna3
Foxl2 Ninl Uhrf2 Ttc39d Txndc17 Map3k7cl Xrcc5 Uxt Fam131a Baiap2l1 Dclre1a Casz1 Focad Gchfr Fbxo27 Taok3 Sstr2 Slc30a10 Mapk11 Ache Nlk Kank2 Foxm1 Cep295 Ticam2
Rab36 Ccdc15 Cep250 Lpcat2 Jkamp Slc25a16 Trim35 Chd5 Snap29 Ppard Gpr50 Cxcr4 Syngr3 H2-Aa Stimate Agrn Grm6 Pqbp1 Mrpl19 Ikbkg Dctn1 Hspa4l Prr14 Hivep2 B4galnt4
Otogl Rbck1 Zfp459 Fut1 Letmd1 Selenoi Mrps11 Kctd1 Zfp850 Ropn1 Kcnh1 Arpc2 Prag1 Arl4c Zdhhc22 Ufm1 Ccdc69 Gpr15lg Mlf2 Gm13547 Tfeb Cpsf2 Ugt1a6b Scnm1 Adgrg2
Ckap4 Rpl3l Tmcc1 Tex264 Birc2 Psd Il10ra Usp17lb Dnah9 Fndc11 Srp72 Ttc24 H2ac7 Txndc11 Vangl1 Rexo1 Uqcrb Fhl4 Vma12 Chga Taf10 Zfp84 Setbp1 Actg1 Sem1
Nudt16l1 Rpa1 Zkscan6 Rbm46 Stk10 Qdpr Twist1 Trim11 Trgv1 Ggta1 Abr Recql5 Hmgb1 Ube4a Ddit4l Anapc11 Tbx5 Bid Srsf9 Rnase2b Hr Htr1d Tank Dusp1 Dnajb4
Hsf3 Cd40 Caprin1 Bmp2 Mtfp1 Cplx1 Fkbp8 Cog7 Mtcl3 Nxph1 Eva1a Mta3 Tmem273 Tssc4 Hmgn3 Ggps1 Atp1a1 Spg7 Dnajb13 Tbrg1 Pmpca Polr2g Pak5 Atxn3 4930470P17Rik
Sh3bp5 Zfp536 Drap1 Zpld2 Rmnd5a Cntfr Prkx Ccdc116 Ttc29 Dsc3 Map7 Rps6kb2 Prr23a1 Ube2o Cd2ap Tbk1 Gphr Ap4s1 Pgls Hmg20b Macroh2a1 Gpr62 Krtcap3 Krt2 Cd1d1
Plcl1 Enpp1 Fbxo42 Sigmar1 Ssh1 Hirip3 Ift52 C2cd2l Mansc1 Pappa Tgfb1i1 Trappc3 Mchr1 Arhgap35 Tmem151a Tectb Sgta Cd38 Lman2 Tex14 Megf10 Lgals7 Slc6a7 Sparc Serp2
Slc5a3 Tmem14c Mgat4b Gbe1 Tomm20l Tnfrsf1a Ptgfrn Crls1 Hsd17b11 Lcn8 Scx Pkp2 Ccdc179 Nmrk1 Mapkapk3 Gpc2 Egflam Vcf1 Egr4 Dennd1a Wnt6 Gpx4 Colgalt2 Ap3b2 Scamp2
Tcf21 Rabggtb Gm10941 Oas1f Pld4 Osbpl7 Mapk10 Micos13 Ccrl2 Pex11b 1810024B03Rik Tsnax Prkacb Ddx41 Acox1 B3gnt3 Ube2c Steap3 Trav13-5 Ube2z Pcdh7 Rpa3 Ccdc158 Morf4l1 Prkab1
Fbxl12 Ripply1 Traj7 Icos Il12a Adam12 Mettl21a Kdsr Mllt6 Pax7 Abhd17b Lrit3 Slc1a5 Rbbp6 R3hdm2 Gpr6 Ccdc83 Abcb7 Atp5pd Bcl7b Dnal1 Gabrq Apbb2 Lxn Gspt2
Gm14548 Maco1 Slc35e1 Gtpbp4 Tspan17 Catip Bcap31 Gjb6 Helb Pfkfb1 Prnd Lipt1 Apip Mmp24 Kmt2a Oxa1l Syt17 Ppp1r3c Strap Ttc28 Rarres1 Ifi27l2a Cct7 Cacna2d3 Nptn
Cebpz Camkmt Sdk2 Gm20517 Cdhr4 Arhgef17 Ubr7 Sesn3 Gm43552 Slc39a3 Zfp54 Depdc1a Medag Hsd17b8 Tmem204 Ppp2r5c Angel2 Stard8 Prkca Nus1 Krtap10-34 Edrf1 Dnajc24 Rbm4 Dera
Havcr2 Wls Ifitm2 Rpp21 Eif2d Rnf151 Cdh24 Lmln Mtmr7 Gm14226 Mzt1 Klf8 Hmgcs1 Adamts13 Lamtor4 Zfp599 Etv4 Chst2 Ncf4 H2-T13 Nipal1 Cap1 Tprkb Atp2a3 Scn9a
Smyd2 Tmem50a Zfp1 Cd55b Calhm1 Mrpl42 Col1a1 Lss Carm1 Gtf3c5 Gm37988 Hadhb Nsmce4a Brwd3 Syt4 Lrrc8e Minar1 Nes Azin2 Col9a2 Ubqln4 Rnpep Megf9 Ubxn7 Arrdc2
Bend4 Wdr7 Sertad2 Cnnm1 Tpcn2 Siglecg Ddrgk1 Meak7 Gabpb2 Thap11 Nudcd2 Zfp784 Nedd4 Ifi206 Pex5l Rmnd5b N4bp2l2 Mboat1 Card10 Ndufa11 Chrm4 Sntb2 Cryge Hsf2 Apex1
Lrrc17 Chmp3 Or6c202 H2-DMb2 Rad51c Cul9 Nsd1 Rnase4 Khdrbs1 Rnase13 Cntrl Fam162a Osbpl3 Nkain2 Setx Hoxc9 Pdzd7 Aph1c Acp5 Garre1 Zfp60 Csn1s1 Fa2h Rpl3 Gata6
Gdap1 Slc7a1 Ankrd54 Krtap28-13 Cnot7 Cd177 Nrg3 Ribc2 Ccdc25 Fam234a Ppp1r14c Iglj3 Prpf40b Tmem72 Slc27a2 Ccdc171 Ptrh2 Prkd2 Mttp Cdipt Tnfrsf11b Pnpla1 Ndufaf4 Edc4 Pfdn1
Snrnp48 Bdnf Srfbp1 Plekhg4 Rnpc3 Sh2d4b Son Plac8 Ppp1r11 Cant1 Kdelr3 Col6a3 Adam10 Ip6k2 Mast4 Adcyap1 Slc7a2 Pstk Ric1 Pals1 Plpp2 Arl5b Fpgt Cmip 9930022D16Rik
Dmtn Ercc5 Bcam Ankrd61 Ncdn Creb3l4 Dpy30 Spag1 Snap91 Ifng Tmem209 Grm4 Galnt1 Bax Suox Thumpd3 Nup155 Hap1 Lrrn3 Ntrk2 Pvalb Mthfd1 Trhr2 Slc20a1 Polr2d
Coro7 Igf2bp3 Sult2a7 Tsga13 Vgll3 Acaa1b Kctd4 Efcab3 Evi2a Rmdn2 Il11 Csmd1 Smarca4 Mrpl40 Mtarc1 Arhgef19 Upf3b Kit Rragb Man2a1 Camk2n2 Jmjd4 Zbtb48 Ids Mrpl33
Ednrb Cse1l Tbata Gfpt2 Pitpna Robo2 Xpo1 Uimc1 Qtrt2 Txn2 Svop Sys1 Pbp2 Gja1 Dgkg Grpr Prcp Mettl25b Cdc42ep5 Irx2 Abraxas1 Traf1 Eif4g3 Zc3h14 Gp1ba
Sdad1 Pter Fam174b Ppia Fjx1 Bmpr1b Cep44 Slc6a20a Mvb12a Phka2 Tada1 Mon2 Krtap10-31 Lrrc8c Trpv2 Lrrc46 Ajuba Cers3 Tnip1 Retsat Tmem117 Urah Tulp4 Gpd2 Ighv8-2
Cabp2 Rrp15 Hs3st2 Sh2d7 Diaph3 Cops3 Dok6 Raver2 Fbxo21 Actb Mars2 Borcs6 Dgcr2 Cask Cimap1a Myc Rxrg Ube3d Atp6v0c Pkd2l2 Mkrn2os Ppp1cb Ciao3 Ctsll3 Rgs16
Abcc8 Kdr Dbt Cacna1d Clasp1 Rfc5 Cd69 Msgn1 Dner Ccnj Git2 Cp Yipf3 Cox5b Gpr137b Kctd13 Dact1 Stx16 Ovol3 Ugt1a10 Unc13b B4galnt1 Atrx Gbp8 Rcc1
Fdft1 Unc93b1 Zfp820 Mdfi Dnajc25 Synrg Usp44 Iqcb1 Lpin3 Ipo9 Mrpl45 Trim29 Ccdc89 Atp13a2 Ccdc167 Gpr152 Unc119 Senp5 Tmbim1 Derl2 Nsun5 Sbspon Rgs1 Kctd7 Cyb5r2
Sdhd Tbx1 Coprs Bach2 Tcf7l2 Pax6 Krtap13-22 Osgep Arg1 Nkx2-2 Pnpla6 Cd19 Hmcn2 Galnt14 Mob4 Rnf17 Igsf8 Coq8a Ndufaf2 Wdr18 Mtmr11 Esyt1 Orai2 Cav1 Serpinc1
Slc44a4 Qsox2 Irf3 Coro1b Snrpg Ptger1 Adrm1 Gpbp1 Gng3 Ccdc70 Spata24 Pabpc1 Ipo13 Marchf4 Sdcbp2 Trappc5 Aoc1l1 Gngt2 Plaa Adra1a Itih4 Gdpd5 Gtf2b Ubtd2 Sema3g
Bicdl2 Fbln5 Psmb9 Asb1 Med24 Rab44 Slain2 Nsun3 Smarca5 Mmut Tepsin Shisa5 Atp1a2 Zfp277 Hmgcl Atraid Tmem41b Plag1 C3ar1 Tlr7 Kcns2 Klhl2 Camk2n1 Scarf1 Adipor1
Arl6 Mr1 Nudt12 Cpne4 Lcn11 Pdk2 Heatr3 Recql Mroh6 Slc16a11 Exoc3 Calhm6 Naaladl2 Snx5 Ar Nudt21 Spmip6 Fn1 Nog Fabp2 Crtap Vamp9 Msc Fezf1 Dlx5
Cimip2c Zfp623 Tmem156 Nup210 Rbbp8 Pin1 Aup1 Wrnip1 Macrod1 Tspan18 Rab4b Ldlr Ggt7 Cyp26c1 Pax2 Arf5 Gnpnat1 Fam241b Rnps1 Eef2kmt Fam120c Ccdc110 Mtnap1 4933407L21Rik Rps17
Pabpc4l Lamtor1 Ccn5 Fh1 BC029722 Paqr9 Dhx15 Pcbd1 Ska2 Catspere2 Ctbp1 Speg Ascc3 Med25 Armh4 Spink4 Zcchc7 Fbxo5 Col24a1 Arsi Cfap44 Amdhd1 Prmt6 Nyap1 Crygn
Gga3 Ccl3 Zfp985 Gabra6 Bhlha15 Rfxank Ankrd28 Zswim8 Tpbgl Smarcd2 Psme4 Mthfsd Sec22a Zmynd11 Plcd3 Naa20 Cers6 Mctp1 Nup214 Cnot3 Satb2 Gm21969 Stat3 Mdh1b Tcf20
Cdc20b Tmem164 Gpr162 Lin7c Morc4 Sir2l1 Cog2 Ank2 Usp46 Ppfibp2 Slc16a5 Cd96 Dppa3 Wdr11 Ccdc28b Prr11 Raver1 Lmbr1 Adam5 Nrg4 Grb7 Gm11116 Gtf3a St8sia4 Atf2
Ctsg Atxn7l3b Cdc42se2 Nsrp1 Socs1 Nptxr Slc36a4 Rgl3 Prkcb Zdhhc4 Ceacam14 Mterf2 Icam5 Med29 Grhpr Stx7 Poln Pklr Zfp692 Rab7b Reep2 Col6a4 Kcnk15 Ctdp1 Elf4
Tdrd7 Teddm1a Tmed1 Cox6a1 Klb Fmo1 Pcdhb18 Utp18 Hexd Tbc1d10a Slc16a3 Foxl1 Rcan1 Gjb5 Mlh3 Dact2 Fam186a Vapb Ago3 Slc25a10 Clcc1 Zfp451 Nelfe Or11m3 Pdia6
Oxsm Hacl1 Celsr3 Dkkl1 Crygd Trmo Kcns1 Cacna1g Nipa2 Scube2 Sdhaf4 Actl11 Exosc7 Adarb1 Scrib Gbx2 Prorsd1 Elf3 Rnf135 Dgkd Notch4 Paqr3 Rpusd3 Slc6a5 2610042L04Rik
Dnaja3 Plin3 Cdk9 Krt35 Cbfa2t2 Sap30bp Serinc3 Snrnp40 Arhgap4 Kl Gpn3 Cnr2 Tmem269 Npvf Glt1d1 Arhgap33 Bcor Trmt1l Qars1 Dusp3 Terf1 Frmd3 Mrln Entpd2 Akr1a1
Tnk1 Rspo2 Zc3hav1 Prps1l3 Pacsin3 Mtmr4 AK157302 Lefty2 Gphn Npl Nedd9 Zfp11 Pdlim1 Etnk1 Rsf1 Liph Ints3 Gen1 Csta3 Bnc2 Rbm24 Lipg Socs7 Sccpdh Rasal2
Skor1 Tagln3 Eif4ebp2 Eepd1 Atg10 Dip2b Mgrn1 Tmem169 Pik3c3 Bcl11b Nln Kcnn4 Clp1 Zfp81 Pex12 Coro1a Tm7sf2 Capn13 Fam110c Sync Gm20662 Fkbp7 Klhl9 Ier2 Hs1bp3
Tatdn2 Spring1 Mbip Nipal4 Creg1 Spata2l Cldn23 Gpat2 Pttg1 Slc25a13 Spop Nck2 Pwwp2b Rps27a Ferd3l Tll1 Dpf1 Slc7a9 Fkbp14 Ldc1 Plekhg3 Agtpbp1 Dars2 Trp53bp2 Azi2
S100a14 Itpka Ern1 Pik3cg F8a Pcdh15 Ncoa2 Hoxc10 Slc15a4 Arf4 Yeats2 Npcd Tmem18 Rhbdl1 Fhod3 Rbms3 Tacc2 Pbx3 Efnb3 Fgf16 Clip1 Wbp1 Heph Rbm39 Lrp2
Ngb Tut7 Mrps33 Crb2 Gm5113 Ilf3 Lbx2 Patz1 Pcnx4 Fcgr4 Crlf2 Klhl22 Szt2 Polrmt Tmem132a Ptges3l Slc38a7 B3galt2 Aar2 Lgalsl Klhdc3 D930020B18Rik Ccr6 Tsc22d3 Apaf1
Cebpe Osbpl9 Kctd14 Zan Hs3st3b1 Vps28 Inka2 Mycbp2 Golm2 Acvr2a Calca Smo Dnaaf4 Isoc1 Ly6g5b Trappc12 Fam163b Rbm17 Tollip Tmprss13 Ammecr1l Eef1a1 Plch1 Htr4 Col4a5
Trav17 Commd5 Paqr4 Ldaf1 Cenpi Matn3 4930519P11Rik Dtx4 Rplp2 Igkv2-137 Aknad1 Nipsnap1 Smarcb1 Dhps Lrrc47 Cib2 Lrrc14b Sap30 Tgfbr3 Wif1 Zfand6 Slc7a4 Marchf9 B3glct Arl8b
Mrpl10 Sema5a Hrh1 Usp36 Cers5 Grifin Mtrex Cyp2e1 Tnfrsf21 Letm2 Prnp Alkbh1 Ifi203 Atp8a2 Glipr2 Dlgap2 Rcbtb1 Tnfsf12 Tmf1 Pou2f1 Prss57 Klhl26 Cfap263 Ntm Ubox5
Tmcc3 Map6 Mical3 Rhcg Lap3 H2-T25 Slc35a5 Vti1a Slc35b2 Sh2d6 D5Ertd579e Zfp511 Vps37c Zfp128 Mdfic D3Ertd751e Trav10n Lmbrd1 Abhd4 Gdf1 Idh2 Prox1 Tjp1 B230217C12Rik AF366264
Neil1 Daglb Tecpr1 Eif4h Gpa33 Tusc3 Wdr13 Stmnd1 Gtf2h2 Or2v1 Lins1 Tnni1 Pax4 Itsn2 Hcfc2 Nrbf2 Isg20 Jade1 Fibp Stom Mrgbp Ccnk Pum1 Snrpb2 Spn
Gm2a Tnn Arhgap21 Hrct1 Epb42 Myo18b Grpel2 Cirbp Pf4 Zfp428 Dhx57 Slc25a45 Rpl35 Hmgb2 Wnt2 Sh3glb1 Elof1 Rabl2 Plg Ppp2r5e Ap3s2 Nipsnap3a Morc2b Tbc1d25 Pear1
Dnajc8 Tbc1d24 Gnpat Trmt10b Hdac8 Dyrk3 Mettl17 Atp2b1 Ephb6 Borcs8 Syt10 Fasl Txlng Ceacam19 Arsa Litaf Pink1 Mterf1b Prtg Rnf182 Pcdhgc4 Idh1 Phka1 Jak2 Dnajb6
St6gal1 Drc5 Sdc3 Hoxb13 Eif3g Cd3g Gm3264 Zswim5 Zfand2a Btbd19 Sars1 Or2z2 Khnyn Trim24 Or2i1 Hoxd3 Apba1 Ca13 Or12k7 Adam18 Mprip Dpy19l4 Ss18l1 Igsf3 Hsd17b14
Zmiz2 Eloa Septin11 Tecpr2 Elavl4 Mtnd5 Vmac Slc25a40 F5 Kirrel2 Setd6 Dlgap5 Ddi1 Foxa3 Fuz Cfap45 Ccdc30 Enpep Trappc8 Slc9a9 Dnah2 Trmu Saysd1 Tmem278 Ggct
Npy5r Fbxo32 AW554918 Lrrtm4 Psmb7 Rpl39l Sack1h Prmt7 Nptx2 Gm136 St7l Kri1 Gpr149 Osbpl5 Gosr2 Fthl17a Gmppb Jpt1 Tmem130 Taar2 Otub1 Ildr2 3300002I08Rik Syna Rtp3
Wdsub1 Cyp4f17 Gm11149 Cysltr2 Fcsk Bsnd Alg10 Ptp4a2 Tmem63a Saal1 Selplg Kcnh4 Tlr2 Inafm1 Bbc3 Synpo Slc9a7 Cybb Gsap Panx1 Shisal2a Gon4l Srsf10 Pld3 P2ry12
1600014C23Rik Slc7a7 Pnpla2 Crxos Or9s15 S100a4 Prx Uck2 Spry2 Dctn2 Larp4 Upf2 Esrrb Klra4 Ak8 Zfp663 Tjp2 Gnmt Cmtr2 Nup88 Sct Med17 Tbr1 Galnt2 Tmod3
Dtna Slc60a1 B3galt6 Ptdss1 Ddx47 Pds5a Mlf1 Pafah1b2 Myot Aarsd1 Phf13 Ctps1 Ano1 Gm7008 4930447C04Rik Cdh17 Pcdh17 Pgap4 Mpg Mapda Sh3yl1 Polg Vwa5b2 Cyth3 Hist1h2ap
Dpcd Rab17 Vps37b Sned1 Ncs1 Lig4 BC049762 Cfap53 Tafa5 Cyp26b1 Ifi211 Phyh Aldh3a1 Suclg2 Ptprcap H2bc27 Cpsf3 Ikzf5 Tmigd3 Wipi2 Tppp3 Lsm14a Tlr1 Hycc2 Hoxc11
Ank Ywhaz Ube2d2b Clxn Lrrn1 Kras Krt86 Zfp454 Kpnb1 Reep4 Krtap9-5 Cdk5r1 Aurkaip1 Apobec2 Cfap73 Wdr19 Nudt5 Ucp2 Capsl Akap5 Xiap Tox Vdr Ttc27 Casq1
Traj15 Rbbp9 Gnai3 Ptges Lrfn1 Cgn Znrf2 Haus4 Akap3 Ngef Ino80c Ncoa1 Mageb3 Bltp3b Chchd2l2 Sack1a Ubr1 Wdr45b Zc3h15 Fam117b Ncam1 Serac1 Kcnk3 Prelp Meiosin
Dusp28 Trim21 P2ry1 Rad9a Zfp960 Wnt5b Crim1 Drd5 Rbpj Ankrd23 Xpo5 Lrrc32 Spsb1 Cdk12 Relch Ap1g1 Klrg2 Rsbn1l Med8 Lrrc4 Shc4 Fubp1 Rhobtb3 Zswim7 Ly6g6c
Zcchc24 Vsig10l2 Bscl2 Fgd1 Zfp418 Ep300 Erich5 Rwdd2b Clnk Otud3 Prcc Zzef1 Zfp970 Hcrtr1 Gm14410 Prrx2 Ajap1 Dock1 Ptprn Slc7a8 Dlx6 Ptov1 Tlcd1 Ciita Cbln1
Fbxo17 Nsg1 Hif1an Sf3b4 Mars1 Gck Rbm44 Gng4 Map3k15 Rnf6 Yju2 Uhmk1 Zfp874a Ttc9 Aasdh Epc2 Dnali1 Cherp Piezo1 Hhat Lsm7 Gria3 Zfp963 Misp Tpd52l1
Ints7 M6pr B230307C23Rik Arpc5 Mrpl51 Cd14 4930544D05Rik Evx1 Gga2 Trav2 Heatr6 Pola2 Unc50 Zfp990 Prap1 Ercc2 Klhl34 Ints10 Fblim1 Dynlrb1 Zbtb38 Fbxo6 Matr3 Tc2n Krt13
Thbs3 Pik3ip1 C1qtnf5 Armc1 Dst Il10rb Arhgef40 Qtgal Tubb2b Ssu72 Ppp2r2d Gpr108 Cela2a Plcxd1 Maml1 Nxph2 Abcc5 Naga Hsdl1 Tagln Tmem150a Psmc1 Tmem109 Ywhah Dmac2l
Klf7 Ccnq Cimap3 Pcdha5 Wnt7a Zfp273 Rac1 Eml5 Gcdh Anks1 Marchf1 4933427D14Rik Eid2b 9930111J21Rik1 Sfpq Herc1 Ncr1 Defb39 Llgl2 Septin1 Dapk3 Lsm14b Tpd52 Mesd Tns3
Trim12c Rbbp7 D430041D05Rik Rnf214 Tmco1 Rb1 Nars1 Trpc7 Mapkbp1 Lypd6 Map2 Prr5l Hoxa6 Srp19 Gm26596 Rims3 Nfe2l1 Rilpl1 Niban2 Rrm2 Decr1 Cotl1 H2-DMa Col1a2 Ptges2
Zic1 Spock1 Adamts8 Spock3 Ftl1-ps1 Prm3 Slc24a4 Setdb2 Or13c7 Fbn2 Efnb1 Mtbp Fam167a Tprg1l Kat7 Rasl10b Cel Dcaf10 Dpy19l1 Pon3 Trbv31 Fn3k Ch25h Ifna15 Tsc22d1
Dbh Ubxn1 Rps6kb1 Mmadhc Ppp1r3f Egfl6 Fan1 Fstl1 Hspb3 Gdpd4 Myo1b Serpinb5 Cdc37 Tmem51 Dppa2 Tex19.2 Tafa3 Uqcc3 Rab11fip3 Tm2d2 Ccdc196 Usp31 Tm7sf3 Plau Selenom
Syt15 Pgap2 Pmpcb Mybl2 Taf6 Gpr26 Ctla2a Rab31 Snph Epb41l2 Ube2j2 Hpgd Atp6v0a2 Tinf2 Galnt17 Slc35e3 Cirsr Iglj2 Prss33 Ccl25 Syt3 Cd320 Sirt3 Gm12185 Naa15
Hs3st5 Ago2 Rps15a Aspa Rtl5 Mapk8ip1 Neb Slc39a10 Ccndbp1 Sox1 Fastk Bcap29 Parg Cutal Xpc Ggt5 Lgr6 Casr Il17rc Thbs2 Mettl26 Mreg Fam169a Ppp1r3e Hnf1a
Scap Ctdspl2 Cacna2d4 Dytn Tex26 Ncoa5 Itga10 Nudt13 Fabp12 Impa1 Cidea B430218F22Rik Hivep1 Kctd18 Eya1 Abcb8 Samm50 Rad23b Cpa3 Disp1 Sftpc Ccdc137 Ddx20 Asap3 Tubb4a
Nedd4l F13b Neu1 Atl1 Otx1 Klc3 Prune1 Phf7 Ttc21a Abcc2 Or8s16 Zfp169 Siah2 Nmd3 Ikbip Pds5b Iglc2 Smpd4 Prss44 Top2b Sgms2 Glb1l2 Haao Arf1 Ddx3y
Slc22a6 Phf12 Krtap4-16 Itgb5 Rin2 Rpl9-ps6 Nat8f4 Sephs1 Fam221a Cpap Zc3h18 B4gat1 Zfp1003 Pde7b Lynx1 Dnajb1 Odr4 Ift56 Pde1a Kcnk6 Gja3 Lcn9 Susd5 Zfp260 Dus2
Hsd3b7 Mettl18 Opn4 Khdc1b Eif3j2 Dhx9 Pgm3 2610021A01Rik Trabd Tll2 Spinkl Elovl4 A2ml1 Dmwd Snx21 Cyp2u1 Htra3 Hpse Kiaa0100 Nupr2 Pja1 Tmem69 Lrp6 Ppp1r15b Mmd2
Zfp354b Trim23 Ltn1 Sf1 Dnajc17 Jmjd1c Rnmt Ttc39c Depdc1b Stxbp5l Sec62 Hypk Uqcc1 Pstpip2 Myom1 Uqcrq Ca10 Dnajc21 Gm14443 Tlx3 Amigo3 Sec14l2 Grem1 Taf4 Gapvd1
Ncbp2 Cyp11a1 Paics Pura Arid3b A730061H03Rik Adra2c Mrfap1 Wdr93 Erlin2 Tmpo Zfp457 Atp6v0a1 Tmub2 Ppox Dpysl4 Bhlhb9 Vdac1 Sec22c Bmp6 Idh3b Ing5 Brf1 Kif22 Atp10a
Thrb Zfp808 Slc51a Insc Zfand2b Slc45a3 Dusp15 Sertad4 Cyb5rl Bcl2l11 Pmm2 Srgap2 Zfp982 St6galnac2 Zfp868 Scn10a Erbb3 Rps23 Ocrl Piwil1 Ylpm1 Cldn22 Or5h17 Ash2l Ccdc97
Gpr68 Mettl5 Ighv1-67 Zhx2 Dapk2 Tnfrsf26 Fcho2 Timm8b Skap1 Rapgef1 Adcy3 Rec8 Vcf2 Ifnar2 Tbx6 Yars1 Asnsd1 Snrnp27 Them4 Zfp638 Mfap3l Moap1 Klf11 Gdf9 Ddx24
Pacrgl Neurl3 Zfp184 Fam124a Mrpl57 Ifi27 Fam53c Il4ra Faim2 Cspg4b Dhx36 Tm2d3 Calcrl Ethe1 Npm3 Capstert Rapgef3 Abo H2-T24 Sgpp2 Apmap Rgs19 Gemin4 Pde4dip Ect2
Tnrc6a Ing2 Mybpc2 Gprasp1 Osm Bad Eml6 Tnni3 Tsc1 Ppp1r3d 4930519G04Rik Pbrm1 Eea1 Qprt Lpin2 Timeless Ints13 Foxj2 Draxin Ptpn13 Tceanc Spata32 Papolg Adcy4 Samhd1
Rnf19b Rorc Adgrd1 Slc25a29 Atox1 Oscp1 Slfnl1 Nf2 Hmgn5 Med31 Ibtk Ccdc124 Adamts4 Gm10762 Zfp787 Fbp1 Add3 Eef1akmt4 Evx2 Fyb2 Wnt10b Zrsr2-ps1 Prpf3 Fam184a Zfp1007
Rbm20 Ghrl Tbca Il23a Ddx25 Selenow Btbd7 Trim56 Nphs1 Slc30a1 Slc30a3 Lrp10 Vsir Cavin2 Arfgap1 Cox4i2 C1ra Igfbp5 Zfp563 Ogfod2 Il16 Fech Zfp180 Cnnm2 Stum
Stk11 Lhfpl4 Dnajc18 Vezf1 Macf1 Strip2 Plcd4 Dab1 Mmp15 Atf6b Trim3 Abcg2 Sp5 Kcnk13 Mst1r Crnn Frmd4b Gnal Ankrd34a Sv2b Tmem82 Smpd5 Tmem132d Mt4 Smad1
Dnaaf6 Ncstn Cad Lyrm7 Bcl2l15 Krt42 Ccdc77 Ppp1r16a Fyn Med16 Htatip2 Slc25a27 Vma22 Mims1 Stmn4 Zfp512 Nmbr Grm2 Nol8 Rskr Kcnh3 Tbcb Traj25 Samd4 Plrg1
Nme6 Dcun1d1 Zfp36l1 Gab1 Nsg2 Cd63 Hipk4 Donson Pskh1 Aff2 Fhl2 Rnf26 Plp2 Golim4 Psmd12 Ooep Tfg Nkd2 H2ac21 Gm8439 Pcbp1 Rhox1 Inip Alg9 Cd164
Chmp4c Cldn6 Mast3 Mpnd Zfp266 Ppp2r5b Gjb3 Klri2 Crot Tysnd1 Zdhhc14 Sdr42e1 Rapgef6 Dennd5b Cntrob Sycp2l Mzt2 Gas2l1 Sftpb Ucp1 Dmrta2 Emb Bpnt1 Trim68 Kif20a
Fads6 Knop1 Toe1 Pot1b Man2b1 Ralgapb Vps50 Elmod2 Tmem158 Chst10 H2bc12 Tbx15 Limd1 Cmya5 Prps2 Gpbar1 Dcst1 Shd Htra4 Il2rg Lztfl1 Ssc5d Mfsd2b Ebag9 Cd68
Znrf1 Rbm42 Rbks AI854703 Slc35f4 Crppa Trappc2l Ptprc Psmb11 Lin7b Scamp4 Gm5089 Sptlc2 Igkv3-5 Epb41l5 Ciapin1 Rpl37a Gjd2 Ptprs Kdelr2 Ubxn6 Frem1 Egfl7 Phf11b Gast
Lsm2 Lfng Khdrbs3 Atg2a Igbp1b Ccdc40 Abhd18 Parp3 Rnf220 Clptm1l Atp5mc3 Smoc2 Myh10 Coxfa4l2 Fgf8 Rbm33 Izumo3 Sv2a Cox16 Cavin1 Traip Chd8 Fbxo48 Polr3a Naa25
Gdap1l1 Csde1 Nkrf Rilpl2 Rps6kc1 Large2 Fbxw9 Mboat2 Rfwd3 Atp6v1e1 Zdhhc9 Pde4d Lrrc18 Cdca2 Srp68 Mpdz Piga Fam217b Akt1s1 Tbx20 Tmsb15b1 Cox8b Bnipl Dennd2b Hand2
Cbx7 Ttyh3 Cdh11 Anks4b Nrcam Rsph10b Postn Ildr1 Otub2 Hoxd4 Fam227a Tasor Itpr3 Uqcr11 Rbm4b Fbxl15 Gm6899 Clec16a Ube2d3 Cybc1 Lmo7 Prc1 Arid2 Zfp414 Porcn
Sema3c Dnajc5g Eif3l Mamstr Mcmdc2 Ip6k1 Ttc19 Ccnb2 Bsdc1 Ism2 Treh Nav2 Ppm1m Casq2 Ankrd69 Reps1 Zfp13 Vsig10 Slc16a4 Cfp Hspa8 Spout1 Gask1b Mex3a Psmd7
Exph5 Adprh Scara5 Utp23 Tmem74b Map4k4 Mterf1a Unc5d Pigk Crhr1 Rasef Arl16 Dbndd1 Ppp3cb 2010315B03Rik Paqr5 Stxbp5 Hint1 Hoxb3 Plek Zfp977 Brms1 Txk Osr1 H2ax
Ccdc121rt3 Atg4c Usp54 Krt16 Igkv12-89 Cars2 Padi6 Nodal Chrna1 P4ha1 Gsta4 Inpp1 Tle4 Tmsb10 Sh3rf2 Gm14137 Phgr1 Ovca2 Mga Tmem270 Cnga4 Glyat Cdc27 Pomgnt1 Lhx1
Hormad2 Sft2d1 Srrm1 Sh2d4a Vps72 Tulp3 Ppib Cflar Krt14 Pi4kb Trbv2 Jmjd7 Stk32a Izumo4 Rala Luzp2 Crabp2 Fitm2 Zfp236 Gfod1 Ebi3 Rag1 Atp5po Cbr1b Scn3b
Pcna Bcr Fbll1 Clta Pstpip1 Ephx2 Rap1b Tmem237 Cic Brix1 Ripor1 Pgm1 Dnaja4 Fchsd2 Slc9a1 Sfxn2 Dnase2a Rps6ka2 Tnfsf9 Cox6b2 Gm10644 Dgki Gimap9 Katnb1 Exosc9
Zfyve28 Slc52a2 Tbx3 Rab8a Usp8 Tnfrsf11a Rps7 4930550C14Rik Nxn Shisa8 Cep63 5730507C01Rik Ext2 Dcun1d4 Enkur Clec2l Coil Hectd2 Arhgap18 Dapk1 Or7g19 Ldhal6b Ddx1 Mnx1 Pros1
Alkbh2 Deup1 Sec31a Lmod1 Xylb Eef1akmt3 Il27 Rgs11 Stx17 Ly75 Cd300a S100a2 Cemip Keg1 Tram1 Hoxd9 Slc16a1 Med20 Plekhh3 Qrfprl Hesx1 Napsa Ankrd33b Comt Wdr6
Adh4 Nip7 Ift57 Cuta Ell Pygl Dll1 Sik1 Fbxl20 Lrrn4cl Aggf1 Cfdp1 Agap3 Paip1 Eif3k Rad21l Tamalin H2ac4 Dhrs2 Oard1 Ube2ql1 Tmem114 Taf11 Nebl Ppp1r14b
Gm10406 Syngr4 Slitrk4 Cadps Mrps5 Vkorc1l1 Skp2 Cdc50b Usp29 Castor2 Sec61a2 A630001G21Rik Slc27a3 Gpr135 Ppp1r37 Sash1 Zfp185 Dnaja1 Ubtd1 Stk16 Naalad2 H1f2 Pou4f3 Trpa1 Hps1
Scrn3 Twf1 Grin3b Rbm14 Hoxb5 Cfap65 Maf1 Fam149a Zc3h11a Ppip5k1 Apba2 Trmt112 Phf21a Pcdh10 Krt39 Myom3 Iscu Sirt1 Tnfrsf18 Ldlrap1 Actr3 Tacr1 BC048507 Ccr1 Prrg4
Spint1 Mgat4c Csf2 Cyb561 Bdh1 Hfm1 Ccnd3 Zfp839 Foxb2 Zfp217 Pdha1 Tlnrd1 Ctxn3 Zfp626 Ripor2 Zscan21 Gm11733 Jtb Prokr2 Hps3 Mmab Lgmn Golm1 Yipf1 Gm20441
Tlr6 Ilkap 4931422A03Rik Zc4h2 Zbtb24 Pfdn5 Htr5b Rcc2 Pdxp Slfn5 Gm10699 Cldn16 Nceh1 Rab11a Ccdc159 P2rx5 Pcyt1b Cox17 Dvl2 Slc13a4 Ttc8 Trbj2-1 Usp14 Aqp6 Nptx1
Rps6ka5 Nostrin Taf12 F2r Usp24 Tor1a Ntng2 Nup43 Sh2b2 Lrrc43 Ldlrad3 Map3k13 Ddr2 Togaram2 Rtn4ip1 Gm1123 B4galnt2 Dnajc12 Pomp Map3k20 Lime1 Cyp2j6 Alg14 Herc4 Ano5
Oscar Zkscan8 Zfp988 C2cd4a Por S1pr2 Foxi2 Pla2g10 Ankrd60 Clint1 Dnmt3l Il17d Zbed3 Slamf7 Rab26 Cpxm2 Uqcrc1 Manf Gpr153 Kcna10 Cnbd2 Dis3l2 Gpi1 Ydjc Sptbn1
Hdlbp Klk10 Lmo2 Trem1 Cep72 Zkscan14 Deaf1 Cntn4 Ggact Zfp607b Pcgf5 Ces1c Ppp1r9a Timm44 Pnn Map3k3 Dmgdh Xpo7 Chi3l1 Snrpd2 Cntn2 Zfp951 Tmem268 Cfap36 Selenon
Dipk1c Unc45b Rest Gch1 Gm10217 Zfp87 Atp6v0b Hoxd1 Faap20 Rdh10 Gmnn Pla2g4e Atg14 Tbxa2r Spef1 Coq4 Gbp11 Helz Selenok Hsd3b2 Fam131c Mfsd11 F13a1 Trmt5 Apex2
Prr23a3 Arfip2 Abca17 Mecom Lonrf2 Snai2 Nfkbie Arfgap2 Plxnb2 Apoc2 Sorl1 Nefl A4galt Dync1i1 Lgals3 Cdk1 Mtus1 Csad Enpp3 Mob1a Sp6 Hdac4 Gpr142 Ccdc6 Pcmt1
1700001J03Rik Vars1 Fcer1a Mpv17l Sestd1 Ggt1 Ttc6 Trim30b Kpna2 Pcsk7 Odad4 Siae Klf13 Baz1b Slc10a3 Rbm11 Hhip C1s1 4933430I17Rik Cwc27 Tmem170b Sorcs2 Efna4 Fbxl4 St3gal4
Prdx3 Atg9b Sgcz Ufsp2 Pirt Phf3 Hectd1 Ccdc88b Kash5 Eef1g Hoxb4 Capzb Slc25a53 Exo5 Mif Dnajc3 Fastkd3 Ubb Crybb2 Slc68a2 Prdm10 Dars1 Wee1 Comp Il15ra
Smyd1 Cebpa Tead2 Mical1 Plek2 Lypd10 Igkv11-125 F2rl1 Cd83 Wwp1 Ints14 Rnaseh1 Or2h2 Tm4sf5 Crebzf Ctf1 G3bp1 Akap13 Cdc40 Trim72 Ogdh Gper1 Stxbp1 Ly9 Asxl3
Ccl6 Cldn19 Dpp9 Rack1 Nfkbib Igfn1 Gng11 Ermp1 Zfp874b Drc12 Ighj1 Ube2l6 Gpnmb Actn4 Ppm1e Gramd1a Micu3 Msto1 Wnt9a Crat Tmem186 Snapc4 Tmem176a Tnc Zfp930
Plpp5 B4galt5 Gm28043 Mrgprx2 Disc1 Cnot2 Arid5b H2bc21 Tmem216 Rap2a Xlr4b Nhsl2 Matcap1 Ppp1r27 Btg2 Churc1 Mgat5b Rd3l Abhd8 Ms4a7 Trim67 Zfp358 Zfp867 Ferry3 Prr19
Ttc4 Clcn6 Dnajc5b Axdnd1 Pira13 Slc25a51 Actn3 Dus3l Mapk7 Ormdl2 Ngly1 Olah Slc6a21 Scart2 Ist1 Abhd2 Syndig1 Gna14 Zfp777 Abcc9 Septin2 Ncf2 Vamp4 Pemt Khdrbs2
Celf3 Il6ra Cavin3 Rnpepl1 Ca6 Usp27x Cxcl3 Spata31e2 Spg21 Agl Jade3 Chrm3 Asxl2 Txnl1 Chordc1 Mutyh Fam181b Kptn E2f6 Guk1 Nup107 Galnt3 Adck2 Trbj1-1 Chil6
Slco5a1 Dcaf8 Chfr Nfya Tpm1 Rpsa Slc6a9 Dip2a Gm12689 Galr2 Cd247 Hmces Elovl6 Arhgdib Mocs2 Kctd12 Arfgef1 Zfc3h1 Marveld2 Gm6793 Inha Pxmp4 Mterf3 Fbxl5 Mgarp
Nrtn Cacna2d2 Sp3 Nfib Mei1 Mrpl2 Shank2 Arhgap31 Pdlim4 Tstd2 Tcaf2 Prr29 Lhx5 Pum2 Atp2a1 Acot3 Trim12a Litafd Tgif1 Tpm2 Cenpk Zfp493 Uqcc6 Vgf Rab3d
Rwdd1 Mybpc1 Vdac2 Cfap410 Arfgef2 Stard3 P3h4 E130208F15Rik 4930407I10Rik Fbxw8 Scarf2 Rtp4 Wdr35 Gjc1 Or4x11 Inpp5j Fank1 Hp1bp3 Epb41l4a Rpl30 Ahsg Dusp2 Psmc5 Ogg1 Mbnl2
Camk4 Cdc6 Tmeff2 Gnl3l Smim22 Atp2c1 Tymp Fbn1 Snapc1 Slc1a2 Paox Dmrtb1 Fnbp1 Fbxw13 Rsrc1 Ptf1a Opcml Bean1 Gm20661 Pfn1 Cenpa Bok Hnmt Marveld3 Map1s
Clcn3 Trim47 Cpt1c Ctse Tlr4 Slc22a21 Zfyve27 Zfp410 Fam171a2 Rab13 Rragd Anxa6 Tmem98 Qng1 Mysm1 Tomm40 Zmynd15 Enc1 Me2 Zbbx Polr2i Cpne6 Ass1 Zfp420 Wtip
Hs6st2 Wnt7b Hmcn1 Mrpl37 Mrap Mroh5 Cul4b Sugp2 Pex14 Vstm2b Miga2 Cfap144 Npb Nr1h2 Trav1 Ifi208 Fam162b Ccdc134 Cenpc1 Jsrp1 Tnfrsf17 Rnf41 Trbj2-4 Uck1 Slc6a12
Cfl2 AA474408 Cartpt Sdc2 Flywch2 Snrpc Gins1 Cacnb2 Ndufb2 Zfp592 Vcpkmt Brpf3 Itm2b Bfsp1 Snx29 Fam124b Cpsf6 Otud5 Snorc AA986860 Ndufaf6 Fto Hspa12b Gjb1 Cacng6
Saa3 Zfp710 Fdxacb1 Rad17 Tceanc2 Otulin Shc2 Ncoa7 Slc18a1 Notch1 Cacna1h Cryba4 Rbbp8nl Pcgf3 Top3b Gm2237 4930438A08Rik Mlxip Fbf1 Zfp212 Tle3 Selenof Amph Nolc1 Lrig3
Mxra8 Nop2 Tmem79 Depdc5 Slc29a4 Grsf1 Ptprf Mpped2 Cdc42bpb Bcl2a1b Sh3rf3 Gadd45b Tmem167 Tbc1d13 Dnai3 Ttll13 Chst13 Kctd6 Mtss1 Wnt8a Iqch Scaf11 Fbh1 Bud23 Sdf2
Gipc3 Slc29a1 Tbl2 Lyrm9 Hps5 Clcf1 Pold3 Pole Kcnip4 Phkg2 P2ry2 Map3k6 Hif1a Rab43 Ifna1 Zfp119b Filip1l Midn Zfp729a Dio1 Mettl21e Ugt2b36 Ctf2 Casc3 Actr5
Acads Catsper3 Tcp11 Ddx51 Gaa Snx2 Nme2 Plekhf1 Pde1b Aatf Zfp507 Ngrn H2aj Borcs5 Ceacam15 Usp40 Trpc3 Ank1 Dph1 Zfp385a Chpt1 Bcar1 Naa80 Insm2 Gpr4
Ehmt1 Plcb3 Lonp1 Nckap5 Vps37a Emsy Zscan20 Ppp1r1c Oat Trim50 Slc35a2 Nos3 Gm14401 Per2 Psmc3 Smyd5 Prrt3 Lifr Rrm1 Nuf2 Slc35a1 Nr4a3 Dcbld1 Tab3 Stx1a
Rab37 Piezo2 Gm20708 Dcaf12l2 Tfap2e Cacna1e Snrpd1 Fbxo45 Onecut3 Mrpl48 Stxbp2 Lca5 Opn3 Slc39a4 Mbtd1 Dot1l Spata7 Cenpf Pick1 Snx14 Rab10 Taf9 Tlcd3a Arglu1 Insyn2a
Cr2 Creb3l3 Pym1 Selenos Eny2 Plxdc2 Lrrk2 Atg3 Cd302 Socs6 Tafa2 Pam16 Lamc2 Pcdhga1 Rims2 Fam8a1 Atp10b Tmem260 Rnf141 Tub Lipc Npat Tmem64 Cul3 Klra2
Cysltr1 Pip4k2c Zfp612 Srp9 Umps Ifi214 Adrb2 Ulbp1 Lipe Ssbp2 Dicer1 Gm49342 Swt1 Dcaf4 Mms22l Map10 Eif2a Zfp983 Kctd3 Anks3 Krt23 Max Slc37a1 Washc2 Igkv2-109
Ybx1 Ltbr Bod1 Sema3f Clpx Pla2g4a Rpl19 Bzw2 Itprid2 Calr Stau2 Gtf2e1 Col11a1 Tram2 Smarcc1 Ppp2ca Ppp1r9b Pccb Cgref1 Rin1 Esam Sema6c Rapgefl1 Bhlhe41 Teddm2
Thbs1 Abcc3 Mme Hilpda Jhy Sanbr Gabra1 Kcnk9 Cd3e Htra1 2310022A10Rik Cfap300 Nol6 Smim26 Meig1 Fgf5 Sord Mrps17 Lctl Ogfod1 Ero1b Naa40 Zfp30 Ppp1r12a Arhgef2
Sod2 Ptpn6 Trnau1ap Brdt 9130213A22Rik Atp1a4 Mtx2 Exosc4 Syt6 Dipk2a Bahd1 Dpp7 Cenpq Duxf4 Mcmbp Clec4a1 Cbfa2t3 Chaf1a Ccdc106 Zbtb33 Epop Ttc39a Med11 Dstn Plgrkt
Ak5 Srrm3 Dym Igkv4-55 Rap1gds1 Sgcd Slc18b1 Apol8 Nhej1 Cftr Bnc1 Hnf1b Tinag Cripto Samd11 Cda Gtf2a1l Ccdc42 Upk2 Cldn24 Ampd1 Eppin Rhbdd1 Zfand1 Lrr1
Adk Slurp2 Gm10306 Rap1a Siah1a Tbc1d19 Rnf144b Icam4 Rgs9bp Tdrd1 Bmpr2 Crb3 Gm13274 Ren1 Spaca3 Clec14a Epha2 Slc25a35 C2 Drc10 Ptger4 Thada Plcb4 Zfp869 Hoatz
Alox12e Hspa5 Npc1 Afap1l1 Huwe1 Pnrc2 Wrap53 Rtkn2 Cep164 E130114P18Rik Glra1 Gm2174 Trp53inp1 4930432M17Rik Smco2 Prop1 Lum Mrpl23 Fgf18 C1qtnf1 Syn2 Insl6 Zbtb25 Adrb1 Ptpn21
Prkd1 Fnta Txndc15 Lsg1 Racgap1 Lcn5 Lsm10 Coq10b Dpysl2 Rab6a Qrich1 Vstm4 Rnd1 6430550D23Rik Myo5b Gimap5 Nlrp14 Nfu1 Srd5a2 Cgrrf1 Peds1 Dnajc11 Tbc1d17 Pcdhgb6 Med22
Ablim2 Vps13c Pde1c Asns Chrnb1 Lmna Bloc1s6 Nfkbid Emp3 Ndufa2 Zfp971 Ifi35 Lcn2 Higd1a Polr3d Ccna1 Hddc2 Bin3 Top1 Anln Cdk11b Dpep3 Atad1 Kcnab1 Spsb3
Hs3st3a1 Ganab Arv1 Gpha2 Fmnl2 Brox Vpreb3 Pyroxd1 Hmgb3 Zic3 Adgrl2 Ccng2 Hacd3 Ankdd1b Kif5a Tmem71 Ccdc39 Klk11 Has3 Atmin Flywch1 Frem3 Gsdma Rhof Triqk
Col15a1 Myo1c Cdca5 Arhgef3 Pald1 Sohlh2 Cdkn2d Cldn12 Scg2 Clba1 Syne1 Med30 Ndufs5 Cramp1 Zrsr2 Brf2 Hhatl Myh1 Plscr2 Rundc3b Phf20l1 Isoc2b Bdkrb2 Slc35d1 Crygs
Pdx1 Stc2 Pltp Unc13a Tmem87b Lzic Sars2 Fgr Xrcc6 Lancl2 Pou3f4 Rpl26 Cxxc4 Proser2 Myo9a Gabpb1 Elp3 Wbp4 Rpusd4 Gdi1 Kazn Ugt1a6a Resf1 Foxn4 Dync1i2
Ca9 Ffar2 Kcnc4 Jakmip3 Sos1 Smim11 Poglut2 Napa Sox7 Dguok Supt5 Ddx54 Il20ra B4galt3 Lactb Cacng5 Lin28a Gm10778 Plcxd3 Poldip3 Numa1 Mark4 Drd4 Apbb1 Mier3
Fam193b Fam3a Nol10 Inava Slc4a5 Srebf2 Hspa1l Slx4 Meltf Slc35a4 Cmbl Cep41 Otop3 Pole3 Rnf43 Farsb Psmd2 Ugdh Rtbdn Lsr Hmgxb3 Tent4b Akt1 Ube2fb Mrs2
Chat St6galnac1 Atad2 Rad54l AU015836 Zfp91 Tyw3 Ppp1r42 Cltb Clstn1 Dpf2 Rtl6 C130050O18Rik Slc9a3 Degs1 Rnft1 Rax Eps15 Dhx38 Lrrc7 Cd79b Sez6 Pip4p1 Dapl1 Arl10
Epc1 Mucl2 Hacd1 Ccdc191 Pcbp3 Rdh5 Gm11627 Cx3cl1 Timm17b Pofut1 H2ac11 Cnot4 Tph1 Phkg1 Upf1 Got1 Krt17 Samd13 Ankrd17 Rpp38 Ywhae Usp45 Mfge8 Atad5 Akap10
Fubp3 Cul1 Wdfy3 Zfp397 Zbtb39 Glt8d1 Mrpl22 Alkbh4 Med28 Eif3a Iqub Fut9 Ccnyl1 Agpat5 Acp6 Rph3a Pus7 Dok7 Slc8b1 Polr3f Mtfr1 Ccdc88a Mcrip2 Sphk2 Tnf
Nt5el Or5af1 Bdh2 Bambi Zfp932 Vps11 Rsph6a Armcx1 Mkrn3 Nsun4 Pard3 Pigv Mrpl28 Mrpl3 Naaa Farp2 H2-Eb2 Klhl29 Jazf1 Ddx39b Znhit3 Tnfsf14 Flii Mrpl53 Limch1
Itih1 Syp Trav12-1 Zmynd19 Noto Ddo Tspan33 Muc1 Taf5 Setd5 Gm10684 Commd1b Slfn2 Tlr3 Sema3d Hagh Pcnx2 Ampd3 Dpt Tnfsf13 Ecm1 Rad50 Poc5 Gm8113 Zfyve26
Helz2 Echdc2 Ttpal Tube1 Zfp384 Psma8 Spns1 Ctxn1 Cngb3 Gdf6 Mad1l1 Card9 Gjb2 Ppwd1 Mdk Fsip1 Telo2 Nrgn Pomc Mal Hnrnpul2 Mdn1 Vwa7 Slc35f5 Ms4a4c
Crhbp Defb29 Msmb Mcm8 Myh2 Commd6 Phldb1 Ddx19b Zc3h3 Pkhd1l1 Dpp10 Stra6l Aadacl4fm2 Col8a1 St3gal3 Fzr1 Gm9958 Cycs Paqr8 Rmdn3 Arhgef7 St6gal2 Denr Lig1 Zfp318
Or52h1 Metrn Tardbp Gprasp2 Pms1 Pabpc5 Txnrd1 Bcl2l13 Ubald1 Tbx4 B3gat2 Gm4861 Lrp3 Avpi1 Csn1s2a Dact3 P4ha3 Nabp1 Itgb2l Susd1 Col9a3 Card14 Hbq1b Trim65 Nhsl1
Capza2 Unc45a Rnf181 Chp1 Zfp595 Tmod2 Prox2 Emc1 Ddx55 Arhgap42 Hs6st1 Ttbk2 Rnf149 Zcchc4 Begain Cryba1 Acadsb Fgfbp3 Ankzf1 Acad10 Prrt2 Rragc Sidt1 Ttc13 Ubn2
Sidt2 Zfp335 Arsk Tln2 Fbln2 Gale Cyp4f39 Mapkap1 Ctsw Klhl1 Nt5e Fam135b Itga6 Fdxr Cplx4 Ttll12 Dmxl1 Cacna1s Krt87 Ssr1 Extl1 Ubxn8 Traj28 Bcorl1 Ptbp1
Itgax Ivl Gtf2i Zfp94 Pcdha9 Ablim1 Man2c1 Aaas Set Ppic Slc7a3 Lrat Tmem221 Kncn Slc5a8 Meikin Ccs Gp1bb Trub1 Anxa8 Spdya Ttc7 Tmed2 Dnai4 Sfn
Fut7 Ccz1 Mapkapk5 Hnrnph3 Asb13 Gjc2 Narf H2-Ab1 Coro1c Npc1l1 Rusf1 Aldh1a2 Lvrn Qrsl1 2310061I04Rik Adcy6 Efs Nfil3 Prdm12 Smpd3 Spsb4 Trp53i11 Mcat Baz1a Arg2
Eef1akmt2 Pkd2 Acsf2 Nrp1 Tspan5 Igfbp7 Mphosph8 Akap12 Col6a5 Lrrc1 Ccdc80 Adtrp 2610318N02Rik Aspm Crygc Spag6 Yy2 Lgalslb Foxf2 Xirp1 Galnt11 Gm2381 Timmdc1 Sfr1 Slc11a2
Atf4 Dusp23 Sub1 Gsc2 Fancc Tmem271rt Surf6 Capn6 Tcerg1 Uchl3 Fxyd4 Rnf114 Pus7l Igf1r Xpo4 Fam76b Tmc6 E2f4 Nkain4 Sgsh Spart Ppih Prodh Tmed5 Stk35
Dnah1 A630076J17Rik Kars1 Syt2 Brat1 Ppp1r13l Tra2a Tada3 Ankrd26 Rnaseh2c Il21r Nemf Kbtbd11 Slc31a1 Rft1 Topors Card6 Slc4a8 Bmp10 Fam107b Akr1c14 Ly6k S100b Smad2 Cbll1
Utp3 Alg8 Rab42 Pdpn Lmnb1 Fer Anxa2r2 Mtmr12 Aldh3b1 Mrps15 Upf3a Rsph3a Igkv12-98 Kdg4 Wdr44 Zfp263 Gm20695 Mtnd4 Larp4b Mrpl1 Ifit1 Rpl35a Spice1 Aasdhppt Atg4d
Kdm2b Rbm18 Nbdy Tor1b Pdrg1 Rab11fip4 Fkbp10 Dync1li2 Mepce Xdh Prrt1 Slc25a31 Cc2d1a Wdr36 Tas2r120 Hykk Il18rap Bag6 Tsen15 Smndc1 Nr1d1 Rsph4a S1pr1 Rad23a Tubg1
Cdk5r2 Inca1 Parp2 Nos1 Grcc10 Tmem45a 2700049A03Rik Ift70a1 Clca3a1 Lrp2bp Imp3 Itgal Nat3 Stk24 Otulinl Trp53rka Adora2b Eed BB014433 Il17f Slc6a16 Pcdha12 Cysrt1 Tspan7 Ddb1
Fhdc1 Crmp1 Prcd Trat1 Ap1b1 Abcd2 Ube2g2 Nnat Nxph4 Dmbx1 Spem1 Gpr37 Ogn Igkv10-94 Igkv4-57 Lrrc72 Cfap184 Wnk1 Ptgr2 Capn10 Klhl12 Spp1 Slc67a2 Bltp1 Zfp770
Ccdc163 B3galt4 Sec22b Zdhhc8 F2rl3 Dbil5 Chrna6 Dhrs7b Alms1 Cdc25b D17H6S53E Lce3c Slc12a2 Gm11444 Astn1 Bbs1 Camk2b Zyg11a Pax9 Casp2 Per3 Acvr1b Ptk2 Chrac1 Odc1
Spmip11 Fam221b Gnaz Pmf1 Mbtps2 Ripply2 Mmp20 Tomm6 Adcy7 Rhbdd3 Rdx Ccdc93 Sec11a Ubxn2b Eaf1 Odad1 Areg Gm10309 Csnk1g3 Defb45 Sox8 Otud7a Amdhd2 Slc11a1 Trim15
